# epitheliallike

Organism: Homo sapiens
Source: Harmonizome dataset GeneRIF Biological Term Annotations
Set type: biological term
Association: gene-biological term associations from literature-supported statements describing functions of genes
Measurement: association by literature curation

Genes (8):
- CDH4 (cadherin 4)
- CXCL8 (C-X-C motif chemokine ligand 8)
- IDO1 (indoleamine 2,3-dioxygenase 1)
- IFNG (interferon gamma)
- ITGAV (integrin subunit alpha V)
- MIR146A (microRNA 146a)
- PGR (progesterone receptor)
- TGFB1 (transforming growth factor beta 1)
